# PMC5498655 F1

Organism: Homo sapiens
Source: Enrichr library PFOCR Pathways 2023
Set type: genes read from a pathway figure of a published paper
Resource: https://pfocr.wikipathways.org/

Genes (12):
CES2H, CYP3A44, CES2, CES1D, CYP3A4, CES1, CYP3A16, CYP3A41B, CYP3A11, CYP3A41A, APC, CYP3A5

Study: PMC5498655
